GO term: inositol hexakisphosphate binding
Species: Candida parapsilosis CDC317
Database: Gene Ontology annotations
Description: Binding to inositol hexakisphosphate.
Identifier: GO:0000822
Synonyms: InsP6 binding; IP6 binding
Parent terms: is a anion binding; is a alcohol binding
Aspect: molecular function
Evidence codes: IEA electronic annotation

Genes annotated directly (1):
- CPAR2_401220 (peptide alpha-N-acetyltransferase): enables, IEA
